# BCL11B (BCL11 transcription factor B)

Organism: Homo sapiens
Source: ChEA3 tissue library, osteoblast
Content: genes co-expressed with the factor in samples of this tissue

Co-expressed genes (300):
AC114814.2, KRTAP13-2, RP11-787D11.1, OR5AU1, CACNA1G, CYMP, RP11-779O18.2, ARC, TEX55, SMOX, KCNF1, CHST1, SRXN1, AKR1B10, HSPA7, RP11-410C4.1, HSPA6, CTC-260E6.2, NDUFAF4P2, AC016831.5, AK4P6, OR4P1P, RP11-1094M14.1, RP11-266I3.8, RP11-3J11.1,
RP11-497J7.1, RP11-640A1.4, RPL39P33, BRIX1P1, KRTAP4-2, PSKH2, RP11-21G20.4, KRTAP9-12P, RP11-349G13.2, CCL20, AC009313.2, IL1RN, DUTP5, MMP12, AP001425.14, HSPA1A, CTD-2515C13.1, ABTB3, SSU72P6, BMP2, GADD45G, KRT8P23, OPN1MW2, AC017104.4, AC002075.3,
TSPAN7, RP11-513D4.3, RPS3AP15, EGLN3, FGFR3P1, WNT5A, RP4-725G10.4, SLC26A9, SEMA4C, HSPA1B, AC055876.1, AKR1C1, MRPL42P2, FRG2FP, POPDC3, RPL7L1P12, ADCY8, RP11-160C18.4, RPL7P53, TRIM16L, SLC16A6, SPRY2, CXCL8, LL0YNC03-29C1.1, NAMPT,
CTB-161J7.1, JARID2, BEND5, AJAP1, UBC, CFHR2, GPR68, PPP1R15A, GALNT9, LORICRIN, PIK3R6, THBD, PTGS2, PGD, IQSEC3, TPSP2, RASD1, SLC26A3, CNNM4, HCG4P8, DNAJB1, MAD1L1, ASCL1, SNAI1, ITPRIP,
PITPNC1, PRSS22, OSGIN1, NMB, RPP25, GJA8, IL38, RTL6, FOXJ1, TMEM179, PROK2, NR0B1, MT1G, RP4-730K3.3, DRGX, RDH8, TDP2, RP11-15P13.1, CCR1, NQO1, HSPH1, AC093166.4, DOK2, FTHL18P, RP11-11A9.1,
TTC4, CTRB2, TREML3P, IL6, DUSP10, NETO2, RPS7P12, VSTM4, ATF4, NTSR1, EEF1A1P39, LPL, TRIM16, TSC22D1, ATF1P1, MEPCE, NANOGP4, GDNF, PREX1, ODF1, SPINK4, KRTAP21-2, COPS8, FGF6, CH507-9B2.1,
HSD3B2, HIGD1B, LTA, RP11-29O6.2, KLHL21, RP11-569G9.7, CYREN, RIPPLY2, AC113404.1, TXNL1, HCG22, AC254952.1, LIF, AK4P4, LARP7P2, DNAJA4, LLNLF-173C4.2, TNFRSF1B, RP11-98D18.7, TAF1A, PHLDA1, PDPN, RPL18P11, GPR84, CTC-575D19.1,
RGS16, RPL21P133, TNFRSF10A, CH507-152C13.3, ZNF267, DGKG, RP11-240B13.2, ADAM30, RP1-49C23.1, RP11-613E4.5, PRDX1, ZNF705D, RP11-432M8.8, ELFN1, NR1D1, BDKRB1, NTN1, CTD-2195M15.1, TMEM200C, RP11-545A16.3, SYT4, ZNF473, TEKT1, RP11-432B6.1, RP11-561N12.5,
HTR7, KAT14, DUSP6, CCL1, ELK3, MTCYBP3, AC009014.3, CDK5RAP2, GSR, SMAD7, PTGR1, ENOX1, AC064853.3, BMPR1B, TMEM95, CTD-2224J9.4, MAFG, NPTX2, SLC25A15P4, ITGAD, KEAP1, SHH, STC2, FAM197Y9, RUNX3,
AL513523.1, AL513523.2, AC073465.2, GRID1, RPL21P13, TCP11X3P, NAPSB, FOXQ1, NAA50, SALL4P5, TXNRD1, ICOSLG, B4GALNT1, CENPBD1P, SERPINC1, PACC1, LGI2, RP5-836E8.1, COXFA4L3, RND3, CH507-9B2.2, CEACAMP5, BRD2, AHSA1, AREG,
MAFB, TWNK, SMIM2, TACR1, KCMF1, RP11-420K14.9, CTSL, STK32C, KB-1410C5.1, GSTT2B, RP11-126O22.7, SLC35G2, CTD-2516K3.3, TAF4B, TRAF3IP2, RP11-644F5.15, AC004057.1, ZFAND2A, GSC2, ARL4D, PIR, H2BP6, EMP1, VMO1, NEXMIF,
NXF5, PPIL1P1, CTB-79E8.3, NHSL3, BASP1, HSP90AB1, MFSD2A, C6orf47, SH3BP4, SLC43A3, FIP1L1, TALDO1, EREG, ACP3, RP11-416H1.1, KB-1125A3.10, EIF5, KRT32, PRDM4, TXN, OTUD7A, RP11-536C10.1, NCS1, AC243756.1, ING1
